calcinosis
Mus musculus (genes given as human orthologs), Harmonizome dataset MPO Gene-Phenotype Associations

A calcium metabolism disease that is the result of the formation of calcium deposits in any soft tissue. (Human Disease Ontology, DOID_182)

Link: http://www.informatics.jax.org/searches/Phat.cgi?id=MP:0003195
Set type: phenotype
Association: gene-phenotype associations from phenotyping studies of knockout mice
Measurement: association by various assays depending on phenotype

Genes (7):
- ABCC6 (ATP binding cassette subfamily C member 6)
- CASR (calcium sensing receptor)
- ENPP1 (ectonucleotide pyrophosphatase/phosphodiesterase 1)
- FSHR (follicle stimulating hormone receptor)
- GALNT3 (polypeptide N-acetylgalactosaminyltransferase 3)
- KL (klotho)
- SOD2 (superoxide dismutase 2)
